# SKF 104856

Organism: Homo sapiens
Source: Probes & Drugs

Targets (6):
- ADRA1A (adrenoceptor alpha 1A): biochemical pActivity 7.52; cellular pActivity 7.44
- ADRA1B (adrenoceptor alpha 1B): biochemical pActivity 7.5
- ADRA1D (adrenoceptor alpha 1D): biochemical pActivity 8.65; cellular pActivity 8.8
- ADRA2A (adrenoceptor alpha 2A): cellular pActivity 7.62
- ADRA2B (adrenoceptor alpha 2B): cellular pActivity 8.47
- ADRA2C (adrenoceptor alpha 2C): cellular pActivity 7.68
